HUP-T3
Homo sapiens, Harmonizome dataset COSMIC Cell Line Gene Mutation Profiles

Set type: cell line
Association: gene-cell line associations by mutation of gene in cell line
Measurement: gene mutation by data aggregation

Genes (404):
EPPK1, DYSF, RNF207, ESYT3, IKZF2, ADGRG1, CST9, TNK2, TMEM52, CUL4A, ZNF785, DAB2IP, OXER1, CC2D1B, DCSTAMP, TEX11, TRANK1, TRIM64C, SIPA1L2, KCNAB1, A2M, HELT, ABI3BP, ADNP, TEX10,
CASR, PCLO, TRAPPC8, IFT70B, CAPRIN1, ORC1, PVRIG, NXPE3, PALB2, RNFT2, IL32, DCHS1, RNF43, ALPK1, XKR3, GJC1, HELB, SPTBN5, ECE2, SERPINB8, MUC5AC, CHUK, FAM86B1, PLA2G6, ARHGAP29,
F11, AGFG1, MIOX, RBM20, SHISA6, KIF15, KIF2B, DPT, MET, KEAP1, ADCK5, PYGL, CNGA3, SRCAP, TG, RAPGEF1, PAIP1, PTCH1, OR10P1, MSH2, TNKS, ASB15, DOCK6, ZDHHC18, USP40,
TMCC3, DDX60, ABCC12, PPP2R2B, CADPS2, TBC1D17, GPR179, TPST2, PRUNE2, DEPDC5, XPC, MAST4, CPSF2, TSPYL5, GMEB1, PCSK7, MSH6, MBTPS1, SLC5A11, ARHGEF10L, ELF3, TMEM115, HK3, OGG1, HOXA1,
PDE4C, GALNT8, NKD1, LNPEP, HS2ST1, OR13H1, UACA, LTF, USH2A, PCDHB8, GPR108, TRIM74, IQGAP1, OR56A4, SSUH2, DDX60L, NOTCH2NLA, CPE, KCNJ8, CXCL6, CCDC150, SH3RF3, FAT4, NLGN4Y, LCMT2,
BBS1, PCDH15, HDHD2, DCT, ELP5, MYLK4, KRTAP4-9, NMRAL1, CDC6, PCK2, PFKFB2, KCNU1, SCAF11, GFAP, CNTNAP4, ZNF816, RPGRIP1, TENM2, CTNNA1, NEB, IRF2, FASTKD3, SLTM, FBXW10B, JADE2,
LRRC2, WBP4, SEC14L5, PDE4DIP, RFT1, TMTC4, RBM15, RYR3, ANKK1, RSPH1, SSBP4, RAB11A, LRRC45, TTLL5, FLG, RAD54L, KDM5B, HYDIN, CABIN1, DLG5, WNT10A, MRPL11, MAML1, RNPEP, SARDH,
PCDHA3, RINL, ESPNL, LRRC40, MRC2, STARD9, MUC6, VASN, INHBA, DNAH2, F5, RTEL1, MTHFD1, GPATCH1, TDRD6, ACTR10, UBE2F, GIT2, AHNAK2, SEPTIN14, SPTA1, MYO10, UBE4B, CDX2, DECR1,
CCZ1, RHCE, NIPBL, ERC2, SNRPN, MUC5B, ST6GALNAC6, CRNN, TVP23C, RBM44, COQ9, CDC42BPA, ASB16, KRTAP10-6, KLK3, KIF21B, OR2A4, NBPF10, GSK3A, CENPV, NHS, BRSK1, TFDP2, GCKR, OR5H15,
OR52B4, MBD1, PCDHGB7, LHX4, RALGPS2, RRM2B, PBXIP1, OTOP2, VPS13C, SIGLEC8, KIAA1671, UBXN2A, LMBR1, SLC2A11, EML6, FCGR1A, SLC1A7, IGFBP1, SFTPB, ITGB2, SHLD2, SPATA31D1, RGPD1, CTU2, UBA7,
ZNF628, CHD5, GABRR2, SLC24A3, LZTR1, NCR3, TIMM10B, NOB1, VAV2, DLGAP1, STAG1, SETD2, TBXT, FEZF1, LRRC4C, FAT3, SYCP3, TTC7A, USP53, MXI1, SCN2A, OTOA, SLC5A2, WHRN, FANCE,
SLC38A8, TM6SF2, KCNH7, SIK1, BTBD2, ABCA2, CYFIP2, PHLDB2, CEP89, DSCAML1, GJA4, TPTE, PSMB7, GRIA3, MUC4, ELP1, PARP9, ZFP64, ARAP3, NPIPB7, RUSC2, CARS2, SMARCD2, ANKRD11, EPB41L4B,
TCP11L2, PNPLA6, ATP6V0A2, TBL3, ACBD4, AKAP9, TTN, PSMD2, CLCN1, CYP4B1, GNB3, GALNT5, ITGAX, MTSS1, PRRC2A, NDP, SPEF2, ZNF560, CCDC144CP, PSG6, IL4, PCDHAC2, MAP2, TP53, ZNF280C,
KCNQ2, PPL, MSL2, PHF14, CLCNKB, SLC2A5, SMARCA2, WDR72, NBPF3, KRAS, IER3, UBR2, LPL, RNF149, DUSP10, GSTZ1, PCDH9, FAM182B, ZNF93, COL3A1, KARS1, S100A7, ACD, KRT80, ATL3,
CLTB, MROH2B, ATP10D, ANKEF1, DDX3X, POFUT4, SPATA31D4, EXPH5, CPAMD8, CLEC18B, AP1G2, SSTR4, ZC3HC1, CRAMP1, ZFHX4, SFXN1, EIF4G2, HERC1, GNG8, HABP2, FGD5, GRID2, FRMD6, FHOD1, WDR41,
RREB1, PCDH20, HIVEP3, TNFRSF21, BTK, GAA, SLC35B1, ADAMTS15, SEZ6L2, COL21A1, FDX2, BHLHE41, OR52M1, IRF1, HLA-B, DDX11, BLTP1, TMPRSS11F, NRXN3, SLC30A1, HDAC9, TJP2, SYNE1, MPI, NBAS,
DSP, CMTM4, KRTAP4-7, HUNK
